DNA replication (GO:0006260)
Caenorhabditis elegans, WormEnrichr library GO Biological Process AutoRIF Predicted zscore

Set type: genes predicted for the term from their co-expression with genes already linked to it

Genes (200):
aap-1, act-2, alg-5, ani-1, apc-1, aptf-3, ari-1.4, asfl-1, athp-1, athp-2, B0205.9, bath-2, bath-30, brf-1, C08F8.3, C08H9.16, C13G5.2, C16C8.12, C28A5.1, C49F5.6, C50B6.3, C50E3.5, C50F2.2, ccep-97, cdc-25.1,
cdk-1, cdt-2, cep-1, cfp-1, chk-1, citk-2, cku-70, cpb-3, ctf-4, cyk-4, D1044.6, D2030.8, daf-18, deps-1, dna-2, dnsn-1, dom-3, drsh-1, dsb-2, dscc-1, duo-3, dut-1, efl-1, egc-2, eri-1,
eri-5, exo-1, F14D7.2, F23D12.2, F26A1.1, F26G1.1, F40F8.11, F41G3.6, F46B6.5, F48A11.4, F52C6.2, F55A11.4, F56D2.2, F57C9.4, fbxa-206, fcd-2, fem-3, fsn-1, gld-3, gldr-2, glh-3, glp-1, gon-14, gon-4, H04D03.2,
H31G24.3, har-2, hcp-4, him-1, him-17, hira-1, hop-1, hpo-40, hpr-17, hrpk-2, hsr-9, icp-1, ifet-1, ints-7, inx-14, inx-22, isw-1, jhdm-1, K09E3.7, K12D12.5, klp-19, lag-1, lex-1, lin-54, lotr-1,
madf-6, mbtr-1, mcm-10, mcm-7, meg-2, meg-4, memi-1, memi-2, mes-4, mex-5, mig-5, mip-2, mre-11, msh-2, msh-6, mut-7, nasp-2, nefr-1, nemp-1, nop-1, nos-1, npp-10, npp-15, nse-4, nyn-2,
oops-1, orc-1, orc-4, pash-1, pid-3, pig-1, plk-1, pold-1, pole-1, polq-1, psf-3, puf-6, R06C7.2, R119.1, rad-51, rcor-1, rfc-1, rfc-3, rga-3, rif-1.1, rmh-1, rpap-2, rpb-3, rsa-2, rtel-1,
scc-1, set-14, set-21, set-24, set-5, sgo-1, sin-3, slfl-3, smc-4, smc-5, smc-6, smgl-2, sna-2, snpc-1.2, snpc-4, spd-2, suds-3, sumv-1, sun-1, supr-1, syp-5, T05F1.2, T07F8.4, T24D1.2, tbp-1,
tcab-1, tdpt-1, tim-1, trcs-2, ulp-1, unc-59, usp-46, W03C9.2, W05F2.6, W06B4.1, wago-1, wapl-1, wdr-5.3, wee-1.3, xpf-1, Y119C1A.1, Y37E11AL.3, Y43E12A.3, Y50D4A.1, Y50D4C.6, ythc-2, zen-4, zif-1, ztf-1, ztf-8
